Organism: Rattus norvegicus
Source: Alliance of Genome Resources disease annotations
Evidence codes: IEA electronic annotation

Associated genes (4):
- Met (MET proto-oncogene, receptor tyrosine kinase): implicated via orthology, IEA based on MET (Hsa)
- Mir210 (microRNA 210): marker via orthology, IEA based on MIR210 (Hsa)
- Myc (MYC proto-oncogene, bHLH transcription factor): marker via orthology, IEA based on MYC (Hsa)
- Prcc (proline rich mitotic checkpoint control factor): implicated via orthology, IEA based on PRCC (Hsa)

Disease: papillary renal cell carcinoma
A renal cell carcinoma that is characterized by the development of multiple, bilateral papillary renal tumors.
Identifier: DOID:4465
Synonyms: chromophil carcinoma of kidney; papillary kidney carcinoma; papillary renal cell carcinoma 1; PAPILLARY RENAL CELL CARCINOMA TYPE 1; RCCP1; sporadic papillary renal cell carcinoma
Parent terms: is a papillary carcinoma; is a renal cell carcinoma
